Gene class: Unfavorable prognostic genes in Bladder Urothelial Carcinoma (TCGA)
Species: Homo sapiens
Database: Human Protein Atlas

Genes (186):
- ABCF2-H2BK1: (potential, p 2.91e-4)
- AGPAT4: (potential, p 5.78e-5)
- AK1: (potential, p 3.54e-4)
- AKR1E2: (potential, p 1.07e-4)
- ALOX12: (potential, p 2.50e-4)
- ANGPT4 (angiopoietin 4): (potential, p 4.62e-4)
- ANKRD1: (potential, p 9.18e-4)
- ARL4D: (potential, p 1.52e-4)
- ATP5MC1: (potential, p 3.58e-4)
- ATP5MC2: (potential, p 5.95e-4)
- ATP6V0A4: (potential, p 4.42e-4)
- BNIP3: (potential, p 1.23e-4)
- BRD9: (potential, p 2.44e-5)
- BUB1B: (potential, p 1.00e-3)
- CASTOR1 (cytosolic arginine sensor for mTORC1 subunit 1): (potential, p 7.27e-4)
- CCNA1: (potential, p 8.90e-4)
- CCT5: (potential, p 2.23e-4)
- CCT6A: (potential, p 5.17e-4)
- CDC42: (potential, p 9.26e-4)
- CDCA4: (potential, p 6.12e-4)
- CDK11B: (potential, p 5.98e-4)
- CENPT: (potential, p 3.63e-4)
- CFAP144: (potential, p 7.29e-5)
- CFAP251: (potential, p 2.38e-4)
- CGB3: (potential, p 1.81e-4)
- CHGA: (potential, p 1.37e-4)
- CHTF18: (potential, p 7.44e-4)
- CKAP2L: (potential, p 9.98e-4)
- CLIC1: (potential, p 2.05e-4)
- CNTNAP3: (potential, p 3.72e-4)
- CNTNAP3B: (potential, p 6.93e-4)
- CORO6: (potential, p 3.17e-7)
- CRAT: (potential, p 4.96e-4)
- CRMP1: (potential, p 4.70e-4)
- CTSC: (potential, p 1.04e-5)
- DCLRE1B: (potential, p 1.28e-4)
- DEPDC1: (potential, p 7.42e-4)
- DEXI: (potential, p 8.42e-4)
- DNAJC25-GNG10: (potential, p 9.89e-4)
- DOLPP1: (potential, p 3.80e-4)
- DPH5: (potential, p 1.27e-4)
- DPYSL4: (potential, p 2.72e-4)
- DSC1: (potential, p 3.72e-4)
- ECHDC3: (potential, p 4.09e-4)
- EIF3M: (potential, p 2.19e-4)
- EIF4A1: (potential, p 1.47e-4)
- EIF5A: (potential, p 3.49e-4)
- ENO1 (enolase 1): (potential, p 1.29e-4)
- ENSG00000272822: (potential, p 1.58e-4)
- ENSG00000285526: (potential, p 6.14e-6)
- EPGN: (potential, p 7.55e-4)
- ERCC6: (potential, p 4.61e-4)
- ETV4: (potential, p 4.30e-4)
- EVA1A: (potential, p 6.68e-4)
- EXOSC8: (potential, p 3.42e-4)
- FAHD2B: (potential, p 7.55e-4)
- FKBP9 (FKBP prolyl isomerase 9): (potential, p 8.51e-4)
- GABRD (gamma-aminobutyric acid type A receptor subunit delta): (potential, p 7.19e-6)
- GGT1: (potential, p 6.50e-8)
- GNAT3: (potential, p 9.50e-5)
- GPHRA: (potential, p 3.74e-4)
- GPR3: (potential, p 1.64e-4)
- GRHPR: (potential, p 7.83e-5)
- GRIN2D: (potential, p 3.80e-4)
- GSTP1: (potential, p 1.96e-4)
- GSTZ1: (potential, p 1.61e-4)
- H1-5 (H1.5 linker histone, cluster member): (potential, p 6.41e-4)
- H2AC16: (potential, p 9.44e-4)
- H3C10: (potential, p 6.77e-6)
- H4C12: (potential, p 4.80e-4)
- HASPIN (histone H3 associated protein kinase): (potential, p 9.69e-4)
- HNRNPC: (potential, p 1.23e-4)
- HOXB13: (potential, p 7.48e-4)
- HOXC9: (potential, p 1.57e-5)
- HSD17B1: (potential, p 2.15e-4)
- HSP90B1 (heat shock protein 90 beta family member 1): (potential, p 7.88e-4)
- HSPA5: (potential, p 3.50e-4)
- HSPB3: (potential, p 1.97e-4)
- IGF2BP1: (potential, p 2.81e-5)
- IGF2BP3: (potential, p 5.81e-4)
- IL1RAP (interleukin 1 receptor accessory protein): (potential, p 6.29e-5)
- KIF15: (potential, p 2.99e-4)
- KLK8: (potential, p 1.77e-4)
- KPNA2: (potential, p 2.46e-4)
- LEMD2 (LEM domain nuclear envelope protein 2): (potential, p 4.45e-4)
- LLPH: (potential, p 2.23e-4)
- LOC128706666: (potential, p 4.85e-5)
- LPAR3: (potential, p 9.11e-4)
- LRRC37B: (potential, p 8.08e-4)
- MAB21L3: (potential, p 4.58e-4)
- MAGEA4: (potential, p 1.79e-4)
- MAGEB2: (potential, p 2.61e-5)
- MAGEC1: (potential, p 9.12e-4)
- MAP6D1: (potential, p 3.70e-4)
- MAP7D2: (potential, p 8.33e-4)
- MRPL2: (potential, p 3.95e-4)
- MRPL35: (potential, p 2.30e-4)
- MRPL36: (potential, p 6.54e-5)
- MRPS24: (potential, p 4.79e-4)
- MSTO1: (potential, p 8.17e-4)
- MT1A (metallothionein 1A): (potential, p 9.85e-4)
- MTG1: (potential, p 8.10e-4)
- MTHFD1L: (potential, p 2.95e-4)
- MYO10: (potential, p 2.05e-4)
- NBPF20: (potential, p 4.46e-4)
- NBPF9: (potential, p 8.33e-4)
- NDUFS8: (potential, p 4.16e-4)
- NDUFV1: (potential, p 1.10e-4)
- NELFE: (potential, p 6.09e-4)
- NHP2: (potential, p 5.29e-4)
- NOB1: (potential, p 2.96e-4)
- NOTCH2NLB: (potential, p 6.94e-5)
- NPC1: (potential, p 7.05e-4)
- NPM3: (potential, p 5.15e-4)
- NTS: (potential, p 9.70e-4)
- PA2G4 (proliferation-associated 2G4): (potential, p 5.70e-5)
- PAEP: (potential, p 7.56e-5)
- PANO1: (potential, p 1.84e-4)
- PAX8: (potential, p 5.27e-5)
- PCDHGB1: (potential, p 3.30e-4)
- PEMT: (potential, p 1.06e-4)
- PMF1-BGLAP: (potential, p 1.96e-4)
- POLR3G (RNA polymerase III subunit G): (potential, p 8.33e-4)
- POU4F3: (potential, p 7.29e-4)
- PPBP: (potential, p 6.51e-4)
- PPIH: (potential, p 4.89e-4)
- PRAC2: (potential, p 1.73e-4)
- PRDX1: (potential, p 1.02e-4)
- PRDX4: (potential, p 9.00e-5)
- PSMB1: (potential, p 2.99e-4)
- PSMB5: (potential, p 4.44e-4)
- PSMC1: (potential, p 6.51e-4)
- PSMC6: (potential, p 2.69e-4)
- PSMD14: (potential, p 4.48e-4)
- PSMD2: (potential, p 1.69e-5)
- PTGES2: (potential, p 5.27e-7)
- PTTG1: (potential, p 8.85e-4)
- RAD51: (potential, p 6.19e-4)
- RAD51B: (potential, p 8.07e-4)
- RAN: (potential, p 1.12e-4)
- REXO4: (potential, p 6.99e-4)
- RFT1: (potential, p 1.97e-4)
- RIN1: (potential, p 3.59e-4)
- RNF217: (potential, p 1.14e-5)
- RPF2: (potential, p 4.91e-4)
- RPL11: (potential, p 9.40e-4)
- RPL13: (potential, p 9.28e-4)
- RPL22L1: (potential, p 1.02e-4)
- RPL26L1: (potential, p 3.03e-4)
- RPL35: (potential, p 2.66e-4)
- RPL35A: (potential, p 9.69e-4)
- RPL7A: (potential, p 4.17e-4)
- RPS2: (potential, p 9.52e-4)
- SAA2: (potential, p 2.89e-4)
- SCD: (potential, p 9.23e-4)
- SDHC: (potential, p 3.71e-4)
- SERPINF2: (potential, p 6.90e-4)
- SLC35E4: (potential, p 2.32e-4)
- SLC35F6: (potential, p 1.84e-4)
- SLC37A4: (potential, p 1.05e-4)
- SLIRP: (potential, p 3.34e-5)
- SLX9: (potential, p 4.32e-4)
- SMS: (potential, p 4.22e-4)
- SPSB2: (potential, p 8.40e-4)
- STEAP1B (STEAP family member 1B): (potential, p 5.39e-4)
- STRAP (serine/threonine kinase receptor associated protein): (potential, p 8.32e-4)
- TAGLN2: (potential, p 1.24e-4)
- TESMIN: (potential, p 7.91e-4)
- THOC3: (potential, p 1.51e-4)
- TKT: (potential, p 8.65e-4)
- TMEM18: (potential, p 4.55e-4)
- TOMM40L: (potential, p 3.81e-4)
- TOR1A: (potential, p 2.10e-4)
- TPI1: (potential, p 2.28e-4)
- TPM3: (potential, p 4.47e-4)
- TPPP3 (tubulin polymerization promoting protein family member 3): (potential, p 6.70e-4)
- TRIB3: (potential, p 5.17e-4)
- TRMT112: (potential, p 3.02e-4)
- TUBA1C: (potential, p 1.76e-4)
- TUBA3E: (potential, p 6.21e-4)
- UCK2: (potential, p 6.38e-5)
- UPP1: (potential, p 1.93e-4)
- VRK1: (potential, p 7.24e-4)
- WDR54: (potential, p 2.27e-4)
- WDR74: (potential, p 2.71e-4)
- WRAP53: (potential, p 6.49e-4)
